Organism: Bos taurus
Source: Gene Ontology annotations
Aspect: molecular function
Evidence codes: IBA biological aspect of ancestor; IEA electronic annotation

Genes annotated directly (2):
- TNNI3: enables, IEA
- TNNT1: enables, IBA

GO term: troponin T binding
Binding to troponin T, the tropomyosin-binding subunit of the troponin complex.
Identifier: GO:0031014
Parent terms: is a cytoskeletal protein binding
